Organism: Homo sapiens
Source: Harmonizome dataset JASPAR Predicted Transcription Factor Targets
Set type: transcription factor
Association: target gene-transcription factor associations predicted using known transcription factor binding site motifs
Measurement: association by computational motif search

Genes (12):
- SOCS7 (suppressor of cytokine signaling 7)
- RARRES2 (retinoic acid receptor responder 2)
- PRSS35 (serine protease 35)
- PDIA2 (protein disulfide isomerase family A member 2)
- ATP6V0A2 (ATPase H+ transporting V0 subunit a2)
- TEAD1 (TEA domain transcription factor 1)
- ALDH1L1 (aldehyde dehydrogenase 1 family member L1)
- CCL28 (C-C motif chemokine ligand 28)
- ZNF830 (zinc finger protein 830)
- TMC8 (transmembrane channel like 8)
- SPTLC1 (serine palmitoyltransferase long chain base subunit 1)
- VAMP7 (vesicle associated membrane protein 7)

Set: MYCN
v-myc avian myelocytomatosis viral oncogene neuroblastoma derived homolog. This gene is a member of the MYC family and encodes a protein with a basic helix-loop-helix (bHLH) domain. This protein is located in the nucleus and must dimerize with another bHLH protein in order to bind DNA. Amplification of this gene is associated with a variety of tumors, most notably neuroblastomas. Multiple alternatively spliced transcript variants encoding different isoforms have been found for this gene. [provided by RefSeq, Jun 2014] (NCBI Entrez Gene Database, 4613)
Link: http://www.ncbi.nlm.nih.gov/gene/4613
